Disease: exudative vitreoretinopathy 5
Species: Homo sapiens
Database: Rat Genome Database disease ontology annotations
Description: An exudative vitreoretinopathy that has material basis in heterozygous mutation in the TSPAN12 gene on chromosome 7q31.31.
Identifier: DOID:0111408
Synonyms: EVR5
Parent terms: is a exudative vitreoretinopathy; is a autosomal dominant disease
Evidence codes: EXP inferred from experiment; IAGP association of genotype and phenotype

Genes annotated directly (1):
- TSPAN12 (tetraspanin 12): EXP from CTD; IAGP from ClinVar; IAGP from OMIM; 9 more
